# Parkinson's disease 6

Organism: Rattus norvegicus
Source: Alliance of Genome Resources disease annotations
Evidence codes: IEA electronic annotation

An early-onset Parkinson's disease that has material basis in mutations in the PINK1 gene on chromosome 1p36.12.

Associated genes (5):
- Mfn1 (mitofusin 1): implicated via orthology, IEA based on Marf (Dme)
- Mfn2 (mitofusin 2): implicated via orthology, IEA based on Marf (Dme)
- Mtfp1 (mitochondrial fission process 1): marker via orthology, IEA based on MTFP1 (Hsa)
- Pink1 (PTEN induced kinase 1): implicated via orthology, IEA based on PINK1 (Hsa), Pink1 (Dme), Pink1 (Mmu)
- Prkn (parkin RBR E3 ubiquitin protein ligase): implicated via orthology, IEA based on park (Dme)

Identifier: DOID:0060369
Synonyms: autosomal recessive early-onset Parkinson's disease 6; autosomal recessive early-onset Parkinson disease 6; early-onset Parkinson disease 6; PARK6; Parkinson disease 6; PINK1-related parkinsonism
Parent terms: is a autosomal recessive disease; is a early-onset Parkinson's disease; is a digenic disease
